Organism: Schizosaccharomyces pombe
Source: Gene Ontology annotations
Aspect: cellular component
Evidence codes: EXP inferred from experiment; IBA biological aspect of ancestor; IEA electronic annotation

Genes annotated directly (3):
- apl3 (AP-2 adaptor complex subunit Alp3): is active in, EXP PMID:26749213
- apm1 (AP-1 complex subunit mu): located in, IEA
- yap18 (ENTH/VHS domain protein): is active in, IBA

Further genes annotated to more specific terms (5):
apl1 apm4 aps2 chc1 clc1

GO term: clathrin-coated pit
A part of the endomembrane system in the form of an invagination of a membrane upon which a clathrin coat forms, and that can be converted by vesicle budding into a clathrin-coated vesicle. Coated pits form on the plasma membrane, where they are involved in receptor-mediated selective transport of many proteins and other macromolecules across the cell membrane, in the trans-Golgi network, and on some endosomes.
Identifier: GO:0005905
Synonyms: coated pit
Parent terms: is a membrane; part of endomembrane system
Child terms with annotated genes: clathrin coat of coated pit (6)
